# regulation of sprouting angiogenesis

Organism: Xenopus tropicalis
Source: Gene Ontology annotations
Aspect: biological process
Evidence codes: IBA biological aspect of ancestor; IEA electronic annotation

Any process that modulates the frequency, rate or extent of sprouting angiogenesis.

Genes annotated directly (3):
- cemip2 (cell migration inducing hyaluronidase 2): acts upstream of or within, IEA
- egfl6 (EGF-like-domain, multiple 6): acts upstream of or within, IEA
- ppp1r16b (protein phosphatase 1 regulatory subunit 16B): involved in, IBA

Identifier: GO:1903670
Parent terms: is a regulation of angiogenesis
Regulates: regulates sprouting angiogenesis
